Organism: Homo sapiens
Source: miEAA, miRWalk GO mature

microRNAs (19):
hsa-miR-124-3p, hsa-miR-125a-5p, hsa-miR-200b-3p, hsa-miR-17-5p, hsa-miR-24-3p, hsa-miR-335-5p, hsa-miR-21-5p, hsa-miR-200c-3p, hsa-miR-365a-3p, hsa-miR-155-5p, hsa-let-7a-5p, hsa-miR-26a-5p, hsa-miR-1-3p, hsa-miR-100-5p, hsa-miR-26b-5p, hsa-miR-18a-5p, hsa-miR-146b-3p, hsa-miR-98-5p, hsa-miR-23a-3p

microRNA set: GO0002548 monocyte chemotaxis
